IMMUNE SUPPRESSION
Homo sapiens, Enrichr library DisGeNET

Set type: genes associated with a disease
Resource: https://www.disgenet.org

Genes (95):
AAVS1, ABCB6, ALB, ANP32B, ARG2, ARNT, B3GAT1, BDNF, BRAF, CANX, CD14, CD24, CD274, CD28, CD33, CD34, CD40LG, CD80, CHPT1, CNR2, CSF2, CSF3, CTLA4, DHDDS, DMD,
DUSP1, EGFR, ERVW-1, FGL2, FOXP3, HLA-G, HMGB1, HMOX1, HMX1, HPGD, ICOS, IFNG, IL10, IL13, IL17D, IL1A, IL1B, IL2, IL22, IL2RA, IL32, IL6, ISG20, ITGAM, JAK2,
LGALS1, MAPK3, MERTK, MIR125A, MIR146A, MIR204, MIR211, MIR214, MST1, NFKB1, NR0B2, PC, PDCD1LG2, PGD, PHGDH, PIK3CA, PIK3CB, PIK3CD, PIK3CG, PRKCI, PTGS2, PTPN6, SERPINA1, SIGLEC14, SIGLEC5,
STAT1, STAT3, STK17B, TBX21, TGFB1, TLR2, TLR3, TLR7, TNC, TNF, TNFRSF12A, TNFRSF1B, TNFRSF6B, TNFSF13, TNFSF9, TP53, TRAF6, TRIM21, TYR, VEGFA
